type 1 diabetes mellitus
Saccharomyces cerevisiae S288C, Alliance of Genome Resources disease annotations

A diabetes mellitus that is characterized by destruction of pancreatic beta cells resulting in absent or extremely low insulin production.

Identifier: DOID:9744
Synonyms: autoimmune diabetes; brittle diabetes mellitus; CHILDHOOD ONSET DIABETES MELLITUS; diabetes mellitus, type I; IDDM; IDDM1
Parent terms: is a autoimmune disease of endocrine system; is a primary immunodeficiency disease; is a diabetes mellitus
Child terms with annotated genes: type 1 diabetes mellitus 2 (2)
Evidence codes: IEA electronic annotation

Associated genes (29):
- ALD2 (aldehyde dehydrogenase (NAD(+)) ALD2): implicated via orthology, IEA based on ALDH2 (Hsa)
- ALD3 (aldehyde dehydrogenase (NAD(+)) ALD3): implicated via orthology, IEA based on ALDH2 (Hsa)
- ALD4 (aldehyde dehydrogenase (NADP(+)) ALD4): implicated via orthology, IEA based on ALDH2 (Hsa)
- ALD5 (aldehyde dehydrogenase (NAD(P)(+)) ALD5): implicated via orthology, IEA based on ALDH2 (Hsa)
- ALD6 (aldehyde dehydrogenase (NADP(+)) ALD6): implicated via orthology, IEA based on ALDH2 (Hsa)
- CAK1 (cyclin-dependent protein kinase-activating kinase CAK1): implicated via orthology, IEA based on Cdk4 (Mmu)
- CTA1 (catalase A): implicated via orthology, IEA based on Cat (Rno)
- CTS2 (putative chitinase): marker via orthology, IEA based on CHI3L1 (Hsa)
- CTT1 (catalase T): implicated via orthology, IEA based on Cat (Rno)
- GSP1 (Ran GTPase GSP1): implicated via orthology, IEA based on RAN (Hsa)
- GSP2 (Ran GTPase GSP2): implicated via orthology, IEA based on RAN (Hsa)
- HMS1 (Hms1p): implicated via orthology, IEA based on SREBF2 (Hsa)
- HOS2 (histone deacetylase HOS2): marker via orthology, IEA based on HDAC3 (Hsa)
- LTP1 (tyrosine protein phosphatase LTP1): implicated via orthology, IEA based on ACP1 (Hsa)
- MET12 (methylenetetrahydrofolate reductase (NAD(P)H) MET12): implicated via orthology, IEA based on MTHFR (Hsa)
- MET13 (methylenetetrahydrofolate reductase (NAD(P)H) MET13): implicated via orthology, IEA based on MTHFR (Hsa)
- MRL1 (Mrl1p): implicated via orthology, IEA based on IGF2R (Hsa)
- PTP1 (tyrosine protein phosphatase PTP1): implicated via orthology, IEA based on PTPN22 (Hsa); IEA based on PTPN22 (Hsa), Ptpn22 (Rno)
- RPD3 (histone deacetylase RPD3): marker via orthology, IEA based on HDAC1 (Hsa), HDAC2 (Hsa)
- SMF1 (divalent metal ion transporter SMF1): implicated via orthology, IEA based on SLC11A1 (Hsa)
- SMF2 (divalent metal ion transporter SMF2): implicated via orthology, IEA based on SLC11A1 (Hsa)
- SMF3 (putative divalent metal ion transporter SMF3): implicated via orthology, IEA based on SLC11A1 (Hsa)
- SOD1 (superoxide dismutase SOD1): implicated via orthology, IEA based on SOD1 (Hsa)
- SOD2 (superoxide dismutase SOD2): implicated via orthology, IEA based on SOD2 (Hsa)
- SPT15 (TATA-binding protein): implicated via orthology, IEA based on TBP (Hsa)
- SUB2 (ATP-dependent RNA helicase SUB2): implicated via orthology, IEA based on DDX39B (Hsa)
- TYE7 (Tye7p): implicated via orthology, IEA based on SREBF2 (Hsa)
- ULP1 (SUMO protease ULP1): implicated via orthology, IEA based on Senp1 (Mmu)
- ZWF1 (glucose-6-phosphate dehydrogenase): marker via orthology, IEA based on G6PD (Hsa)

Further genes annotated to more specific terms (2):
- HXK1 (hexokinase 1)
- HXK2 (hexokinase 2)
